Organism: Homo sapiens
Source: miEAA, GO Annotations indirect mature

microRNAs (105):
hsa-let-7b-5p, hsa-miR-103a-3p, hsa-miR-107, hsa-miR-1208, hsa-miR-136-5p, hsa-miR-149-5p, hsa-miR-155-5p, hsa-miR-15a-5p, hsa-miR-15b-5p, hsa-miR-16-2-3p, hsa-miR-16-5p, hsa-miR-17-5p, hsa-miR-192-5p, hsa-miR-193b-3p, hsa-miR-195-5p, hsa-miR-215-5p, hsa-miR-219a-2-3p, hsa-miR-219b-3p, hsa-miR-219b-5p, hsa-miR-2276-5p, hsa-miR-25-3p, hsa-miR-26a-5p, hsa-miR-26b-5p, hsa-miR-297, hsa-miR-301a-3p,
hsa-miR-302c-5p, hsa-miR-3065-3p, hsa-miR-3074-5p, hsa-miR-3143, hsa-miR-3146, hsa-miR-3149, hsa-miR-3151-3p, hsa-miR-3192-3p, hsa-miR-32-5p, hsa-miR-34a-5p, hsa-miR-363-3p, hsa-miR-365a-3p, hsa-miR-365b-3p, hsa-miR-367-3p, hsa-miR-370-3p, hsa-miR-383-3p, hsa-miR-3934-3p, hsa-miR-424-5p, hsa-miR-4274, hsa-miR-4299, hsa-miR-4300, hsa-miR-4310, hsa-miR-4426, hsa-miR-4427, hsa-miR-4453,
hsa-miR-4456, hsa-miR-4477b, hsa-miR-4499, hsa-miR-4538, hsa-miR-4647, hsa-miR-4662b, hsa-miR-4668-3p, hsa-miR-4678, hsa-miR-4680-3p, hsa-miR-4696, hsa-miR-4759, hsa-miR-4803, hsa-miR-484, hsa-miR-497-5p, hsa-miR-503-5p, hsa-miR-505-3p, hsa-miR-505-5p, hsa-miR-548ag, hsa-miR-548ai, hsa-miR-548ba, hsa-miR-548c-3p, hsa-miR-548l, hsa-miR-548q, hsa-miR-548u, hsa-miR-5591-5p,
hsa-miR-5681b, hsa-miR-570-5p, hsa-miR-589-3p, hsa-miR-6081, hsa-miR-6090, hsa-miR-6516-3p, hsa-miR-654-3p, hsa-miR-6726-5p, hsa-miR-675-3p, hsa-miR-6764-3p, hsa-miR-6816-3p, hsa-miR-6824-3p, hsa-miR-6827-5p, hsa-miR-6834-3p, hsa-miR-6838-5p, hsa-miR-6871-5p, hsa-miR-6893-3p, hsa-miR-7157-5p, hsa-miR-7161-5p, hsa-miR-767-3p, hsa-miR-7978, hsa-miR-8078, hsa-miR-8080, hsa-miR-877-3p, hsa-miR-877-5p,
hsa-miR-920, hsa-miR-92a-3p, hsa-miR-92b-3p, hsa-miR-93-3p, hsa-miR-96-3p

microRNA set: gene conversion (GO:0035822)
